Organism: Homo sapiens
Source: DSigDB
Evidence: ChEMBL activity

Targets (2):
- BAZ2B (bromodomain adjacent to zinc finger domain 2B): Potency 35481.3 nM
- KDM4A (lysine demethylase 4A): Potency 3981.1 nM

Compound: 6-MERCAPTOPURINE MONOHYDRATE
